Transcription factor: ZNF416 (zinc finger protein 416)
Species: Homo sapiens
Database: ChEA3 tissue library, upper GI
Content: genes co-expressed with the factor in samples of this tissue

Co-expressed genes (300):
RPS23P7, RP4-612B15.2, CTB-159G17.3, ABCF2, TVP23BP1, RP4-669P10.19, VPS35P1, ST6GALNAC4P1, RP11-365D23.2, ZDHHC20P3, RP11-471J7.1, RPL17P2, RP11-1152B5.1, RP11-485M7.1, RP11-681H10.1, CTD-2265D6.2, RPL10AP1, HMGN2P15, VN1R74P, FCRLA, RAC1P5, NUFIP1P1, AC005307.3, CTD-2339M3.1, LDHAP4,
S100A1, HSPD1P1, TMEM52, CCDC85A, RPL7AP4, RP11-383F6.1, RPS26P4, LAG3, MINPP1, SERBP1P3, ACSS3, HOXA9, NAPSA, AC079807.1, RP1-89D4.1, ANAPC10P1, FTH1P20, H2BC15, NFKBIB, RPL11P5, RP11-417J1.3, RP1-228H13.2, RP11-259P15.1, PRSS37, SMIM11,
RP11-299J3.6, RP11-360D2.2, SERBP1P1, OVOS2P, RPL31P61, DDX53, AKR1D1, RP11-256G5.1, TMEM42, BRME1, HSPA12A, CTC-329H14.1, KCNIP3, RP11-1109M24.14, RPS24P8, LIAT1, SIX1, NACAP7, ANKRD2, NUAK2, RP4-675G8.3, CASQ2, MYOZ2, RGS7BP, PPP1R14BP3,
GLYATL2, AC068724.1, STAG3L2, RP11-796G6.1, NUBP1, RPS26P28, OR2A7, TOM1L2, PMS1, ZNF212, AC092798.2, LINC01556, GATD3, LPA, TKTL1, GS1-309P15.4, MEX3C, UBE2Q2P1, ZNF602P, TERF1P1, BCRP3, SLC28A2, OSER1, KRABD1, RP11-119H12.4,
FMO4, RP11-98J23.2, MTFR2, MATCAP2, TMEM86A, HMGN1P15, ENO1P1, RP11-713H12.1, POGLUT2P1, ZBTB6, ZNF221, FBXW8, PNLIPP1, CCNB1IP1, RPL34P26, NSMCE1, TMEM185B, PEX7, YBEY, LAYN, MRPS26, AC093166.1, RP11-400K9.1, CSRNP1, ABRAXAS2,
TRIM21, TBX22, TAFA5, PMS2P1, RPL31P28, TBKBP1, RGS19, C8orf33, RP1-274L7.4, ATP5MC2P1, DOK1, HNRNPU, WAPL, RPL35A, CROCCP3, ZFP62, NIP7, STIMATE-MUSTN1, SLC5A10, TOP3A, RP11-1060J15.3, GPX6, EEF1B2P8, CUL1, MTAP,
AC093716.1, PKD2L2, EIF4BP7, ENTR1, RP11-364B6.2, RPL18P10, P2RY10, FLYWCH1, TTLL9, TMED1, TBC1D10A, MICOS10-NBL1, RPL22P18, AC017079.4, RELT, MTRR, COLQ, ZNF324, CTD-3092A11.3, RPL21P33, RPLP0P6, TWNK, TIPARP, ARRDC5, UBE2I,
AC009245.3, AHRR, PRAMEF19, TMSB15B, NR2E1, H2BC9, ZNF597, KCTD15, HSP90AA5P, MED9, RP11-762I7.5, SRSF9, SC5D, RHOBTB2, ARPC4-TTLL3, TCEA1, WTAP, TRAM1L1, AC007347.1, E2F3, ATG16L1, FIBIN, ERMN, RP11-235D19.2, ZNF883,
ZNF410, UHRF1, DOK5, TEDC2, AC110615.1, EFL1, TOB2, BCR, AP003419.11, RP1-281H8.3, HSD3B7, NUP205, STK25, CH507-9B2.3, MRPL37, GLIS2, CDA, DOK3, ANKRD36BP1, VEGFD, VAX1, RP11-274B21.1, NLRC5, RP11-15B24.5, INTS5,
TIMM23, NSUN6, SSPN, PRDM4, TRIM60, NLE1, NUTM2E, LGI2, RPS10P14, RP11-496H1.1, NUBP2, SMPDL3B, PABPC4, RPL17P41, CFHR3, UBE2R2, SULT1A2, AKR1E2, MYG1, NUP50, PPIAL4D, TCEA1P2, AC113404.1, KCTD11, RP11-102M11.1,
UBE2L6, NUTM2A, SRP54-AS1, CLCC1, SEPTIN5, CD2BP2, PIAS1, PACS2, DDX52, KCTD17, CYFIP1, MRPL9, NUTM2B, CCDC28A-AS1, RP11-396M11.1, METTL17, POLR1F, CALHM2, UBBP4, ENPP7P1, CDK8, WDR19, DCP2, SNAPC5, MDFI,
FASTKD2, MSANTD3, ZNRF2, GHDC, RPL23AP83, RP11-219I21.1, ACMSD, RP11-452K12.6, RBSN, BTN2A1, SBF2, ZNF226, NID2, CCT2, IRF2, KIF7, ST13, IKZF5, DPH5, AC013404.1, MOV10, BCL3, VPS26A, FAM135B, MTIF3
